microRNA set: Zfyve26
Species: Mus musculus
Database: miEAA, miRTarBase mature

microRNAs (5):
mmu-miR-467f mmu-miR-324-3p mmu-miR-669c-3p mmu-miR-466q mmu-miR-466f-3p
